Organism: Mus musculus
Source: Rat Genome Database disease ontology annotations
Evidence codes: IMP mutant phenotype; ISO sequence orthology

Genes annotated directly (2):
- D2hgdh (D-2-hydroxyglutarate dehydrogenase): ISO from ClinVar PMID:25741868
- Idh2 (isocitrate dehydrogenase 2 (NADP+), mitochondrial): treatment, IMP PMID:27469509

Disease: D-2-hydroxyglutaric aciduria
An 2-hydroxyglutaric aciduria that involves developmental delay, seizures, weak muscle tone (hypotonia), and abnormalities in the largest part of the brain (the cerebrum), which controls many important functions such as muscle movement, speech, vision, thinking, emotion, and memory.
Identifier: DOID:0050575
Synonyms: D-2-alpha hydroxyglutaric aciduria; D2HGA
Parent terms: is a 2-hydroxyglutaric aciduria
Child terms with annotated genes: D-2-hydroxyglutaric aciduria 1 (1); D-2-hydroxyglutaric aciduria 2 (1)
